Set: regulation of amyloid-beta formation
Species: Homo sapiens
Database: Harmonizome dataset GO Biological Process Annotations 2025
Link: http://amigo.geneontology.org/amigo/term/GO:1902003
Set type: biological process
Association: gene-biological process associations from curated gene annotations
Measurement: association by literature curation

Genes (34):
SLC2A13, RTN2, ABCA7, ABCG1, NTRK2, GSK3A, IFNGR1, IFNG, LRRTM3, ABCA2, DAND5, HAP1, CLU, ROCK1, RTN4, BIN1, RELA, PRNP, SORL1, CASP3, EPHA4, GSAP, TMED10, PICALM, GGA3,
EFNA1, IGF1, ROCK2, APOE, PDZD2, RTN3, TNF, CHRFAM7A, RTN1
